# TBX2-30127528-KELLY-HUMAN-BRAIN-NEUROBLASTOMA

Organism: Homo sapiens
Source: Harmonizome dataset ChEA Transcription Factor Targets 2022
Set type: transcription factor
Association: target gene-transcription factor associations from low-throughput or high-throughput transcription factor functional studies
Measurement: association by data aggregation

Genes (2411):
IER5, SF3B1, DXO, ZBTB25, TLE3, NEFH, LMBR1, VPS54, MYO15A, DIPK2A, TLR5, USP42, TGIF2, DNMT3B, CDKL2, NOG, EPS8, EPB41L2, FOS, COX6A1, ALYREF, PURB, DDX5, CLCN6, MRPL34,
ZC3H15, CSGALNACT1, ALG12, KCNMB4, FBF1, FUBP1, TATDN3, NFE2L2, PPRC1, TNIP1, HSD17B8, PSD, GTF2H4, SMIM14, TIGD3, RABL2B, LARP1B, OST4, FBXO45, ARSA, H2BC8, MRPL38, TUBGCP6, MMD, RPS6KB2,
RELA, TNFRSF25, ZNF638, RFX1, ACADSB, SNRNP70, ATRAID, POMZP3, FSCN1, TAFA3, ARL13A, BACH1, GJC2, SPMAP2L, FAM162A, PDZD2, DNAJC27, DNM3, GCLM, SEC23IP, NPAS1, LIN54, STC1, HPF1, FHIT,
CACNA1B, SUPT3H, KLHL12, SLC25A35, PTPRCAP, KIAA1614, RNF168, DIABLO, ACBD5, ZNF672, NARF, BCAR1, RADIL, MDC1, ITGAV, RANBP3, SPATS1, SCN1A, CMPK2, CRKL, BAIAP2, SRSF4, CMSS1, EPB41, COXFA4L2,
CMPK1, CCDC190, CDK11A, ABHD12, MCL1, XXYLT1, RPL36A-HNRNPH2, MAGI3, ZNF595, LPIN2, GEM, MED18, TRAF4, MRGBP, AURKAIP1, MAP2, MIA3, DSTYK, CSRNP1, SRGAP3, MAPK8IP3, TMEM45B, MRPL44, NLGN1, MAP4,
ARL2BP, ZSCAN2, KCTD11, PTMS, CLIC4, DGKH, DIPK1B, MLYCD, C2CD3, ALDH5A1, NRXN1, HSD17B11, GXYLT1, FNBP4, JARID2, P2RY6, CHST11, ACACA, TIAM1, SPSB4, RAB10, IGSF9, CCDC126, CHEK2, USP44,
MAST4, ACAD10, ABCF3, DEPDC5, NECAP1, DDX59, KLRG1, SPRYD7, RIPOR1, LYSMD1, RPS27A, POM121C, PRKCI, CCDC88C, IGFBP4, GRK5, FAM47E, RHOB, PPP1R3C, RBM14-RBM4, EFNA3, NENF, AGBL5, CENPM, IER2,
ACTG1, AMH, ZDHHC17, INO80, SPATA12, NUDT19, EEF1AKMT1, PDCD7, ASB1, HRK, ORC1, PEAR1, RARA, P4HB, TUBE1, DPYSL5, DDX41, PFN3, ACE, TIPRL, MYDGF, ALG3, ZCCHC18, FOXJ3, BTBD3,
NR2F6, HSPBAP1, GAA, MAML3, GSE1, HAUS1, QDPR, PSMC4, ADAM15, ZC3H4, GNL3, ICA1, DNMT1, B4GALT3, AXIN2, ABCA12, XRCC2, UBE4B, VCPKMT, IFT38, ARMH3, ATP6V0D1, ARPC1A, SLC6A15, NAP1L1,
WDR75, PNP, TBC1D17, NOLC1, HMGXB4, SMG5, GPER1, TERT, HGH1, ADAP1, STAP2, SFXN4, ZNF132, MYO5A, HSPA6, ZFPM2, MARCKS, TMEM126B, COPG2, CKS2, CD164, MFN2, DVL3, PRLR, SHMT2,
RNASEH2C, JUND, PPP1R9A, PCBD2, RMDN3, CHIC2, MEMO1, ZFAT, ATP6V0B, REC8, DAZAP1, TRRAP, DUSP14, ZNF862, PROS1, AARSD1, E2F2, RUVBL1, USP53, COX5A, NUAK2, DYRK4, ATP2C1, KIFC1, KAT2B,
ESYT2, SDF2L1, YPEL2, KPNB1, ACACB, RCC1, LNPEP, NRSN2, SLC25A38, MCMBP, RXRA, FASN, DRGX, GTF2IRD1, POLG, AP5S1, NME6, ENTR1, LDAH, POLR3G, KATNBL1, YARS2, PKIB, CLPB, OTUB1,
RFESD, PYGO2, LRRC43, PRPF38B, ARFGAP3, MMAA, ADGRV1, GTF2A1, POLR3C, SF3A3, UTP18, DIP2A, ANKRD16, CDC27, KCNH2, GATAD2A, GCN1, FBXO11, U2AF2, PRXL2B, FIGNL1, NUP42, CPNE2, SLC33A1, TEX44,
MTA2, PRCD, CAPNS1, VEZT, CEP85L, IQSEC3, EEPD1, RAD52, NDUFS7, BBOF1, P2RX3, DPP3, PPP6R2, CBX2, LETM2, AP2A2, VDAC3, PLEKHB1, GARS1, P2RY2, CPLX2, SLC9A1, MKNK1, APEH, ETF1,
WNT5B, INTS6, ATP11B, MED16, NFIA, CLK1, SMAD6, CGN, CRCP, HINT1, EHMT1, DUSP6, KAT5, RALGDS, BAG2, PPFIA3, UBP1, DEPP1, EIF4A2, FEV, DIMT1, STK10, PTTG1IP, HIBADH, ZDHHC4,
ELOVL6, LAMTOR2, WASHC4, EPHX1, YDJC, PARP16, SHROOM3, IDH2, KCNK2, TAF13, MSRA, RAB11FIP2, DUSP16, RD3, TMTC3, LAMP1, CD320, RAB3IP, SNAI1, DENND5B, EIF2B2, RASL11B, HCFC2, KRTCAP2, AKAP8L,
SGMS1, FLVCR1, MED12L, DDB1, DHTKD1, TRIM36, CPNE7, UBALD1, BDH1, SGSM3, THTPA, RRAS, PMS2, NCOA7, FBXO4, PABPC1, HAT1, SIGMAR1, MORF4L1, STAMBPL1, TSC22D2, BTBD8, LRATD1, RABL2A, EPHB3,
MICAL3, ACTR1A, CAPRIN1, NMT1, CIRBP, SMAD5, LRFN5, ACTB, FAAP20, TFAP4, FAXC, SLC39A6, H4C9, PTRHD1, ZNF891, CGREF1, HECTD1, GALNT2, CDK4, CCNG2, HMGXB3, B3GALT6, STT3B, PICALM, FMN2,
TIPARP, PDE4A, UCHL5, TMEM120A, ZNF768, PES1, UMAD1, VPS13C, SIRT6, PHF3, YPEL5, SREBF2, MANSC1, COPS7A, WDHD1, PLK3, NOL3, YIF1A, TSFM, TTC21B, ZNF148, GNPNAT1, ELAVL4, PFN4, CFL1,
CGRRF1, MCCC1, SUN2, EMILIN1, TBL1XR1, MYH2, ARID2, ACOX1, MATR3, ECI1, ADCY9, GOLIM4, SLC66A1, PPM1D, ZNF692, SSR1, BCLAF1, SNRPE, IPO4, ANKRD50, SNX25, PARP1, ZNF428, ZCWPW2, ODR4,
ID2, GLRA1, PYROXD2, TWF2, CALR3, TCF4, ADAM23, RTN4R, DGLUCY, AMFR, TTC8, TMUB1, TYW1, CEP250, ZXDC, GRM8, DGKD, MARCKSL1, SLC9D1, UGT2A1, DRC4, TLL2, IFT122, RNF138, AKAP11,
OIP5, SYT6, SLC2A2, UBTF, STK25, EEF1B2, PEX10, DOCK9, GPX1, ZNF496, COQ10B, ERI1, CDK5, BRD4, MRPL40, DPYS, HMCES, MB, FGL1, COMTD1, DCTN1, GLIPR1L2, CHD3, KCTD12, ZNF235,
TPST1, FMO1, MESP1, GPR37L1, ZC2HC1A, NYAP2, LPP, RNF34, PTP4A1, PKNOX1, NOD1, ZNF706, NBN, CFDP1, SLC39A14, EEA1, RPP25L, MORC3, RUMY4, ZNF608, NELL2, STXBP1, EGFR, PSMB9, SELENOH,
SDAD1, PLOD2, DUSP10, ACAP3, PJA2, ATP5F1E, IRGQ, RUFY2, ACO2, PCDH15, MTMR4, FBXO31, PGAP6, SRGAP1, ICA1L, SETDB1, OSBP2, HBQ1, AVL9, DBH, BDNF, AGBL3, THAP12, CLDN11, LMNB1,
HSPA9, BLMH, TMEM260, PLEKHA3, RAB4B, H1-5, USP1, KBTBD2, TBC1D1, ACLY, SEPTIN9, ATG10, FADS1, G3BP1, DAG1, TMEM135, OGA, TRIB1, GUCY1A1, RFX5, TGM2, TMCO1, DDC, JOSD1, RBBP5,
ACBD4, CNTN4, JOSD2, LRRC37A3, ARID3A, SRSF7, SESN1, SP4, CASD1, TTLL1, PRAME, MXRA7, NPLOC4, SHB, SH3TC1, EIF3C, CYP20A1, DMTF1, EAF2, PCMTD2, PIAS4, NGFR, CBX8, ADAMTS9, FEM1C,
API5, GPR146, ZHX1, ARHGAP11A, RPL10A, PRSS53, FIBP, PRKCH, VAPB, GFRA3, PRG2, NTRK1, HACE1, INTS14, METTL23, DHCR24, SYNPO, FRAS1, TCEA2, PLEKHA2, NTHL1, VPS28, BMPR1A, RNF167, KIF1B,
ZMYM2, SLC16A10, MCM2, TOMM40, NDE1, GALM, NOC2L, SQSTM1, SH3RF1, POLE, CDC7, COX8A, ENY2, WASHC2C, FNDC3B, NEFM, HEATR5A, SPRY2, AFMID, TFRC, PTPRN, NDUFV3, PPP1CB, RPL35A, KLHL22,
ITFG2, MRPS26, ALG6, IQCE, NCOA2, MYRIP, RPL27, ALOXE3, SLC25A19, RHBG, DGAT1, BARD1, SEC22C, SDCCAG8, SERPING1, ELF2, CCNT1, UBA52, RFPL1, POLR3E, PTMA, ARSG, CDX1, TNFRSF19, SLC38A2,
CAPRIN2, SMTNL2, RPL22, ZBTB18, EVI5L, RIPOR3, GALT, GET4, EIF2B3, NR2F2, GNAI1, GLIPR2, MYO18A, ZNF713, TBC1D16, WNT7B, KCNA2, CCDC134, SNAPC5, MACROD2, CHCHD10, BCAT2, MYO1B, HES1, EPRS1,
CCDC88B, FRS3, SH3D19, SSU72, STOM, KIDINS220, LCORL, ADRM1, TIMMDC1, RPS19BP1, KLF13, PAQR8, KBTBD6, CACNA2D3, ORMDL3, TRIM7, METAP2, PDCD1LG2, TMEM64, ZNF326, LRATD2, MAPK11, GOLGA5, METTL8, WWOX,
JADE1, DDX1, RAPGEF2, GUK1, RAD51C, POFUT2, CACNA1G, PPIB, SLC11A2, RABEPK, RAD50, KCNH1, PPP1R12C, PDXK, MAPRE2, MMS19, KLF15, FOXP1, MELK, CC2D1B, MINK1, TBC1D25, NAPA, GNPTAB, FADS3,
VWA5B1, ACBD6, SWT1, RBFOX2, SNX5, TARBP1, FAM171B, DPEP2, ZFPM1, ATP1B3, SYNGR1, PLEKHM1, WNT16, PAGR1, LAYN, DYNC1I1, FCER1A, FAIM, DPH5, COX14, ARL14EP, MINPP1, PPP6C, PRSS8, POLR2C,
IGFBP5, CD274, CPE, GDF9, SH3GLB2, PAG1, CCDC90B, MTFR1L, SORBS3, B3GAT3, AKR1A1, PPP1R13L, PEX5, SYNCRIP, BSG, MAPKBP1, ALDOA, UBXN2A, H3C14, DIDO1, CCDC149, FAM76A, SEMA5B, USP9X, PCTP,
FDPS, ACO1, FZD5, CATSPERE, EML3, GNAI2, MELTF, GRID2, SUN1, TMEM100, SIRAL2, ARFGEF2, LDLRAD1, GK5, SEMA4B, RSRC1, TOMM70, DDX46, ARHGDIA, SLCO4C1, RESF1, NOP2, TBL3, MYCBP2, SNRPB,
BCAS4, GMPPB, ZBTB2, CENPF, SSTR3, B4GALT5, TRIM29, GMPS, RFC2, PDZD7, CBX6, DDX17, KYAT1, PDE4D, CAMLG, ABHD11, HCRTR1, MTDH, MAN2C1, MEF2D, SLC7A2, ZFAND4, PARM1, CPEB3, PHTF1,
SLC35A3, ANKMY2, ZNRD2, PLCH2, STRA6, TRPC1, TAFA2, PRDX5, GPRC5A, SBDS, USP13, GPN2, B4GALNT1, MRPL22, KIF11, FTH1, OGFRL1, CEP135, DNAJC10, ATF6, MMP2, RNASET2, ADAMTS3, AMN1, TAB3,
ADD3, AKAP1, GPHRB, MRPS23, MZF1, ABI2, RBM45, KCND1, CARS2, PEX26, SLCO3A1, ZNF329, LRRC20, SERTAD4, KLF7, PNPLA6, SLC2A6, HNRNPH3, SKA2, SRP9, CCBE1, SDHB, VPS26C, KCNJ5, FANCE,
SLC43A1, ETV5, WDR54, ADSS2, DDX20, CNOT10, ZNF76, RPS6KA4, FBXO7, HDAC9, LIMK1, SH2B3, STKLD1, TRDMT1, SAYSD1, KDSR, SRSF2, ZFAND2B, WDFY2, UBE2V1, PAM16, NEK8, EFNB2, ESYT1, GPR158,
CUEDC1, EEIG2, YTHDF1, SLC25A39, MTF2, ADAMTS20, UBE2T, FOXK2, MAGI2, PDXDC1, SCARB1, MED11, LIN9, SNX1, TAPBP, KRT19, USP30, GATAD1, COMMD2, MAPK1IP1L, HEBP2, SNRPB2, CNOT6L, HNRNPD, BAG3,
VDAC1, MYLIP, HDHD5, VANGL2, ARRDC3, GLTP, HDAC4, SLC35B4, ITGB3, FAM177A1, CNOT3, ID3, MC1R, ICE1, SPATA17, PSG1, NEMP2, PHF19, PPP1CA, MON1A, ZNF736, PHYHIPL, ATPSCKMT, HPRT1, PRR14,
MFSD8, COX18, PAK2, VPS35L, TERF1, RUNDC3A, TUFM, MAPK8, TRIM65, KPNA1, TOB2, FAM43A, PANX1, NFKBIA, REXO1, GFPT1, SERTAD3, MAN2B1, RDX, SURF6, OSGIN2, TCEA3, COLEC11, DNAL1, ERCC1,
RASA3, ST3GAL2, TPRA1, IGFBPL1, MRPL20, QTGAL, GIT2, KIF6, ACAD9, EFCAB13, ADAM22, TRAIP, RRM2, CLIP1, DPF1, RAD51D, TERF2, SYT15, TPM1, HK1, GIP, UBR3, NIPAL3, QPCTL, BCL2L1,
ALDH1B1, PLA2G4D, ANKRD11, DAB2IP, DHCR7, ARL6IP1, GORASP2, TSLIG3B, OAZ2, KIF21A, ABTB1, KLLN, MTR, DNMT3A, SDK1, LRFN4, LUC7L2, SLIT1, DCTD, GGA1, NCOA3, USP3, SART1, FZR1, SH2D3C,
TNRC6A, BBIP1, ANKRD10, RPS27, RPS8, NT5C, IGF2BP1, STK35, HLCS, GPR4, TENT4A, POU3F2, DNAJA2, CTNNA2, ARPC1B, PMS1, AQP11, TMEM45A, DYNLL1, DENND4B, SFN, IGF2BP3, NOL11, PA2G4, TLX3,
CLINT1, H2AC20, CDH12, SMPDL3A, MLEC, SDHAF3, SESN3, SDC4, PLEKHA8P1, PHOSPHO2-KLHL23, ZDHHC11, EPOR, RANBP10, JMJD4, IGSF3, SETX, MYO10, NUCKS1, EFR3B, RTN3, CPAP, BMP2K, ZNF124, HTR3B, ALMS1,
NSA2, MICAL1, NAA60, ARL17A, GCSAM, ZSWIM1, CITED2, PLEKHG2, RGMB, TP53BP2, TUSC3, CPSF4, ROPN1, MAPKAP1, STX16, SHD, SEC14L1, ZNF292, RBBP4, MGAT5B, SEZ6, RASGRP2, SECISBP2, GPRC5C, PDIA4,
RGS4, DCAF16, NCOA5, TEKT2, SFI1, CEP350, FNDC3A, PLEKHJ1, GSTP1, SYNRG, ZNF783, CISD2, NFU1, ZKSCAN2, OR2L13, CROCC, FKBP9, ENAH, CRHR1, RAD23A, UBE2Q1, PIP5K1A, SEMA6C, SAMD8, ERLIN1,
RAB30, RBM39, TEX2, DERA, ZFHX3, ICMT, RAB3C, FAM222A, DNAAF2, MAFB, YIPF2, SLC6A9, RP1L1, DPP9, LIX1, PBX3, PTGES3, CHPT1, PTS, RABIF, CSTF3, PPIP5K2, CEP120, ZNF8, ZNF318,
CERS5, HEMK2, LETMD1, RPL22L1, GIPC1, WDR37, LHFPL5, PTBP1, KMT5A, PSPH, TMEM98, CDK2AP1, TP53I3, METTL21A, PCGF6, SLC25A12, FGF19, SLC41A3, STAG1, WBP4, NUF2, CCND1, CCDC18, KDM4B, CDC40,
PDS5A, NIPSNAP2, CERS6, GSTA4, SIKE1, TMEM14A, MGAT2, STAC, BCAS3, CASTOR1, NELL1, TOR3A, RNF220, DNTTIP2, RNF19B, XRCC5, GTPBP2, FAT1, ABCB10, EIF2D, RMND1, KAT6B, ELOA, CCAR2, OSBPL6,
PDCD10, PTCH1, E2F4, CPT2, MARCHF10, KCNMB3, KIAA0825, C1GALT1, SYT2, YWHAE, KLF3, ST6GAL1, SKIL, CRABP2, CDK12, KDM7A, CYB561, TNR, EBF1, EYA1, LIMA1, HOXD12, KHDRBS1, ECE2, SLC45A3,
KIAA0513, KLF10, TYSND1, ZC3H7B, IFT54, POT1, METTL24, MAPK12, MIB1, PARK7, ATXN2, PTRH2, FAM3C, CHD1L, RPRD2, JUNB, GSR, ADGRD1, VCF2, S100A4, VTCN1, PDZK1, TRAPPC12, RNF145, EED,
BMF, DUOX1, CYB5D2, ARHGEF10L, H3C1, TEF, ZNF529, EIF4A3, CSRP2, ARID1A, CXXC5, CHRNA9, UBE2D2, TAF4, DAXX, ACIN1, PCDH1, RAB40B, AADAT, SPHK2, INTS4, DBF4, ANK1, PHTF2, SUGT1,
MAP2K1, DLAT, PMVK, LPGAT1, MRAS, ZNF664-RFLNA, PDS5B, MTMR10, KCNT2, OSBPL2, EID2, ZNF639, FAU, RUNX1T1, RUSC2, IRF2BP2, L1CAM, HAND1, RPL26, ZNF789, UIMC1, HAPLN1, PPP2R3A, AMZ2, ING4,
KDM8, FAM135B, ACOT11, POLR1E, SLC39A13, IL23R, COXFA4, RBM28, HNMT, PATZ1, ELANE, POLD1, ZBTB45, CDKN2D, DPY19L1, NBEAL1, THEM4, ABCF1, DGCR6, GMEB2, ST8SIA2, DNAJC6, XPR1, TUBB4B, MLLT10,
SLC22A4, GAREM1, D2HGDH, ERGIC1, RNASE7, TRIM59, TRIB2, DKC1, PLD5, ARPC2, ZNF785, ANTKMT, DEPDC1B, SCRIB, ARHGAP4, UBE2G1, RPL3, DYRK3, SLC12A3, MTG2, PER2, KIF1A, ADGRB3, HOXC6, ANKRD18B,
TNFAIP1, TNRC18P2, MAML1, HSD17B12, TUBA1B, ALG5, TRAF7, SSUH2, PRRT4, TBCC, N4BP2, MCOLN1, ELAVL3, ESRRG, TMEM106B, RANBP17, KLHL24, NSF, CBX4, B3GALNT2, CALM1, RBX1, CYB561D1, ZNF25, IPO13,
NNT, PAPOLA, ABCD3, SNX14, KDM4C, HDAC10, SLC35F2, SIK1, PKD2L2, BCAP31, BMPR2, RAB6A, CDPF1, FNBP1, ZNF554, SCML4, HDGF, CISD3, FAIM2, ZNF280D, GPBAR1, DDIAS, CYTH3, POU4F1, NACAD,
ARMC1, SAE1, ZNF280B, TOR1AIP1, IRAK4, TMEM63B, RICTOR, H1-4, MRPL24, ZSCAN25, TJAP1, EFHB, ENC1, WDR35, LRIG2, MDM2, RAB23, MAFF, FAM89A, ABCA3, METAP1, TSEN34, ASPSCR1, UTP3, MAP2K7,
FKBP2, LOC728392, PLXND1, ACTA2, PSEN2, OSTM1, ACAD8, MSTO1, HSD11B1L, MID1IP1, ANKRD6, NFAM1, ZFAND3, GMFB, NDUFAF4, ANAPC13, SPEN, HNRNPH1, ASF1A, SHF, CD53, TUT4, PRTFDC1, DHX9, TCAIM,
FBXL5, TSPAN17, NTAN1, ZSWIM6, JAK2, CDK13, JMJD8, ELAVL2, FOXK1, A1BG, SYT7, TRIM37, NADK2, BEND3, CAB39L, PIK3C2B, DCXR, FBXO3, AHSA1, BICDL1, OGDH, CCDC43, ALK, PCDH7, ST7L,
PWP2, SEPTIN7, MRPL51, KLHL8, LSM8, DUSP5, ETFA, GDPD1, GALNT13, KCTD3, ZNF282, TMED4, SMARCD2, ZNF335, THAP1, OMA1, ZC3H12C, ADAM17, PER3, CDK17, XPNPEP3, PPP1R3E, TMEM39A, NOC3L, AQP2,
MFAP3L, RAPGEF6, AHCYL1, ZNF7, MARCHF3, AUNIP, SCRT2, RASSF5, WDR90, S100A13, CDCA3, ISL1, SDC1, KRT15, LCMT1, CPLANE1, RAD9A, USPL1, TBC1D21, ANXA11, DISP3, BRCA2, CSTF1, GZF1, AP3B1,
TMEM126A, TTK, COL24A1, PRKACB, LDB2, ATXN2L, SCLY, USP36, MCF2L, HPS6, USP32, ASNS, SPRED2, SNX18, NFASC, SKI, ADD1, EGLN1, PRKAB2, ARF4, MOV10L1, EEF2K, STRADA, ABCC5, DENND4C,
KCNJ6, MICU2, BNIP2, PITPNB, ACSL3, NSG2, VPS45, USP28, CITED4, SAMHD1, GTF2IRD2, CCDC146, MOB4, MAD2L1BP, SPNS1, ARIH2, DSN1, CDC25C, MBTPS1, DNAJB1, UFL1, CNOT12, NDUFAF3, DNAJC5, DOCK10,
TSC22D1, VASP, SUCO, PDE7A, PAQR3, TRAF2, UQCC2, RUSC1, KCNN3, ATP5PD, RPL37, CLN5, KHK, RETREG3, GAPVD1, DLEU7, TBC1D5, GDI2, HBS1L, RAPSN, SUPT4H1, PTP4A2, RERE, FRMD7, PSME3IP1,
USP33, IPPK, ABCC4, INKA1, ADSL, PLEKHA5, AFF4, PIKFYVE, ABCA5, ATIC, ANKRD17, PTGES, GUSB, TLK1, TMEM63C, ZNF446, RHOC, SETD7, NME7, ADCK5, AUP1, CACUL1, PPP1R10, SEC13, PRKAA1,
SCAF11, SAMD11, TRIM9, ASXL2, IBA57, MDM4, MXRA8, MAP3K3, NKIRAS1, MEN1, CEP295, SNX24, DDIT4, ART4, USP4, PHF14, DRD2, KCTD7, NABP1, DNAJB2, CLCC1, CBFB, CPPED1, SLC4A1AP, MYT1L,
ANGPT2, TLE2, ZFYVE9, GLI2, CRYBG3, RBSN, TNKS2, ADRA2A, POGLUT1, TAOK2, ALDH16A1, TFEB, SCAND1, CRB1, THOC5, AP3M1, PRSS41, CD248, CNN3, PHOX2A, GRHL3, NEFL, GTPBP1, PDK2, SEMA3C,
CLGN, PPP2R5A, AKTIP, XYLB, KIAA1217, MAFG, APOB, CCDC47, CSRNP2, CLDN12, TRIM55, SLC25A44, CACFD1, PGBD5, GTF3C6, ZNF341, CDK15, HMOX2, ADGRL2, ZBTB26, SATB1, MAST1, CHST15, FICD, ZMAT5,
ADPRM, AKR1B1, ATXN10, IGFN1, PIP4P1, KLHL15, WDR74, GAPDH, RNF139, MTMR14, OPA3, MESP2, PGD, TIMM9, SF3B2, CLVS1, RUFY3, BCL7A, PTRH1, ZMAT4, ZNF181, TOM1, LIMK2, ANKDD1B, EVPL,
SPSB2, SPACA6, UAP1, METTL9, SRSF1, IQSEC1, CSRP1, STXBP3, TOB1, CERT1, STRADB, RANBP9, CLK2, CTDP1, TCF12, EEF1A2, ATN1, ITGA11, PLA2G6, CORO1C, ROGDI, NECAB3, OCRL, PTPN23, BCL2L13,
KLF16, FAM133B, PHLDA1, TMEM65, MAST2, SLC25A42, RET, TBL1X, SGK1, IRS2, NBEA, SLC60A2, PPFIA4, HAGHL, ABHD14B, ABCB8, HHAT, SLC25A13, GATA2, CSNK1A1, GPSM2, EXOG, SCLT1, CHMP4A, DHX35,
ZNF18, LRRC58, L3HYPDH, FYN, OLA1, ANGEL1, GALNT11, DEFB135, PAX5, EHD3, ZBTB5, ZNF438, FDX1, PDPR, H2AC13, ZBTB1, TMCC3, BCDIN3D, UBE2D4, AGTR1, ABAT, H2BC5, PKMYT1, DUSP1, TBX3,
RBM27, SIX2, HIKESHI, TXNRD1, CLSTN2, FBRS, FOXN2, ZNF337, SLC38A9, RAB39A, KEAP1, PGF, H2AC18, OXSR1, DCAF15, CASP6, BCKDHB, PCIF1, PIP4P2, CCDC150, UBE2J1, TIMM22, SERP1, NF2, CSNK1G2,
DCUN1D4, TRIM27, SPIDR, MAP6, RBFOX3, ODC1, MAPT, SNCAIP, AFF1, ATP6V0E2, PYURF, SRRM3, SQLE, ANO6, SLC5A10, TOMM34, DHDDS, TBCCD1, NTNG2, PRKAB1, FAM219A, TRMT2A, BCAT1, EFNA1, PTH1R,
HNRNPLL, TRAPPC9, TACO1, SLC1A3, MIB2, ATAD3A, MYORG, RIMS3, TNF, RUBCN, TBC1D24, PROKR1, RPP25, IQCJ-SCHIP1, SLC26A2, FRG1, CSNK1E, EIF3L, TMX4, LRCH4, SPECC1L, S100PBP, CDC42EP3, SEC16A, CREBL2,
SEC31A, RAD17, NUAK1, TIGD1, C1QTNF6, ABHD16A, SCHIP1, EZH2, ABT1, RBMXL1, PSD3, PNMA8B, DRG1, SSBP4, MINDY2, DCLK1, SCCPDH, PRPF6, FABP5, CIP2A, PPDPF, IL17RD, FOXRED2, CDK5RAP3, SLC22A8,
MDK, DYNLT1, ZDHHC7, ZSCAN32, MECOM, LRRC73, PPM1K, NHLRC3, PPP4R3A, HHIPL2, SNU13, KCTD15, NT5DC2, SERF1A, KIF17, STARD4, DPYSL3, CABIN1, ITGB1, PDCD6, TLE6, MCC, ZNF268, ZBED4, PGS1,
AARS2, PPA1, DLG1, RAB40C, FLAD1, ARHGEF16, RGS5, GMPPA, TRIM24, SETBP1, TSPAN3, PHF12, YTHDF2, TMEM9, KBTBD7, RPGRIP1L, CDC73, DST, FBXO46, SLC25A16, ILF2, ATP13A1, ZNF775, RPL39L, MRPL9,
KLC2, GYG1, ZNF334, FAM216A, REX1BD, BAZ2A, LIX1L, CSGALNACT2, RSBN1, PJVK, PSMD8, PDK1, HSD17B7, LFNG, GPSM3, FGFR2, CEP112, ZNRF2, DYDC1, VMAC, CCDC169-SOHLH2, TDRKH, LIN7B, CFAP97, CBFA2T2,
ZNF517, PDE12, FBXW5, APC, LCN12, NDUFAF6, ARL5B, GHRH, PHYKPL, RNF213, SLC25A15, PSMD4, SPRYD4, NBPF1, SUFU, KCTD2, RSRP1, FBXL17, PDZRN3, ABRAXAS1, AVPI1, LARGE1, KRAS, VWCE, CUTA,
B3GNT4, TRIR, PPARD, RAC1, WBP2, CDV3, STARD13, U2AF1L4, NUTF2, ASB6, MAPK14, SOAT1, BMX, HNRNPU, UBOX5, LAMA5, CACNA2D1, CNST, ZNF140, GEMIN2, STAU2, CLSTN3, LOC100129361, PACSIN3, HEXIM2,
SGF29, TRIL, ESCO1, CHD9, MPC2, CDC42EP4, CLDND2, LRRC71, IER5L, TXNL4A, STAT3, PKM, YWHAQ, DCAF5, DSCAML1, WFIKKN2, NUDCD3, GDF6, EIF4EBP1, SERPINB8, SCMH1, MLX, GADD45A, CAPN5, G6PD,
TMEM250, EXTL2, HCRT, NPC1, KARS1, GAB2, TET2, TIMM50, BIRC6, PIM1, SOCS2, EIF1, TMEM237, ZBTB40, KIF21B, LEFTY1, RNF150, TCIRG1, DNM1L, TOM1L1, KIAA0319, PLPPR4, PPP1R15B, SLC4A8, ANLN,
PHKB, LOXL1, SCPEP1, PLEKHA6, ARHGAP11B, KAZN, CDH4, SRF, DENR, NDUFA10, MTFP1, TBCE, THOP1, PLXNA2, GGT5, KPNA4, MYNN, TULP2, GLUD1, ZNF488, ERCC5, DPY19L4, KIF22, THSD7A, SS18L2,
NCEH1, RNF8, ATF3, TTLL12, DLX6, PDZRN4, OLFM3, DNAJC18, ASNSD1, TLNRD1, GTF2IRD2B, RAB11A, MRPL33, DOK4, LONP1, PARL, PSAP, COQ8A, SIAH2, ZC3H10, TLX2, RAB8B, PUM2, TPK1, SLC45A4,
APOBEC3G, CABLES1, IL12RB1, DHX8, MAP3K14, ENO1, HCN2, PDLIM4, MLLT11, PIP4K2B, PPP6R1, DNAJB8, PHOX2B, MRPS17, HEY1, LGR6, HEYL, KLHDC10, ULK4, CAMK4, KIF3A, DNAJB4, CLCN3, DESI1, AMOTL1,
STRIP2, CHGB, ARPC4-TTLL3, IGDCC3, RBM15B, SOS1, PGRMC2, SNX6, KATNAL2, ACKR2, PSMF1, SORBS2, PWWP3A, DCK, GNAS, GRWD1, LLPH, PLLP, FOSL2, WDR17, FPGS, TMEM91, TECR, SLC39A1, SH3GL1,
CRISPLD1, ANAPC16, LPAR5, PPP1R12B, MSANTD2, LZTR1, PABPN1, TRA2B, CUBN, MYO3B, TRIQK, HMX2, B4GALT1, GPHRA, AFAP1L2, LBX2, RGS7, MCRIP2, SYNGR2, NAGLU, CPOX, SLC25A36, G6PC3, CMTM8, RTBDN,
CNBP, CASP9, ST6GALNAC4, DRC8, SLC35E2B, PPM1L, XPOT, KCNIP4, RABEP1, CD300LG, EIF2B4, METAP1D, HEXIM1, RBM34, ZNF487, TMEM68, CHD7, LRIG1, PPP2R1B, GPR6, CERKL, TNPO1, PEX5L, ALAS1, OSBPL3,
MPI, HM13, ZBTB7A, STK33, PRKAR2A, USP22, PCGF1, GCH1, RPRD1B, CENPS-CORT, SVOPL, ZNF354A, NRL, LSM1, FNDC5, MIEF2, ROMO1, SLC68A1, TTI2, STX12, RGS9, PSMD2, BSCL2, SYNE1, PDE11A,
RALGAPA2, MAP1B, TP53BP1, TRIOBP, ATP2A2, SLC25A28, CATSPERG, UBE3B, AZF1, STMN2, DNAJB12, NHLRC4, TTYH3, RCOR2, MAPK10, LPIN1, EIF2B5, RPS10-NUDT3, KLHL11, SH2D4B, SCO2, ERMARD, FANCA, CHAF1A, PDE4DIP,
CFAP206, SND1, RNF7, SMDT1, POPDC3, P3H4, ARL8B, SDE2, MYT1, CYP4V2, FRS2, GPATCH8, PPP1R11, CDK5R2, NANOS1, DOCK2, LOC728743, ALDH3A2, CCDC68, SNX3, PER1, ATF7, EIF3D, MTRES1, GALR1,
EPHA4, CTDSPL, PDE4B, AP4B1, ZBED11, RNF123, NMNAT2, RGS8, ARNT, SLC6A19, LYL1, CYP51A1, ARL4A, ORAI1, PDE8A, HIRA, LIFR, ZZZ3, SLC6A2, CDK5RAP1, MIDN, UNC5A, SEMA4F, OPN3, ZNF503,
ADCK1, PIM3, HIBCH, PTPRK, CREB3, SRSF3, SPAG9, AGAP3, EIF1B, PLEKHH3, GAS2L1

Study: PMID:30127528
